# N-acetylgalactosaminyl-proteoglycan 3-beta-glucuronosyltransferase activity

Organism: Gallus gallus
Source: Gene Ontology annotations
Aspect: molecular function
Evidence codes: IBA biological aspect of ancestor; IEA electronic annotation

Catalysis of the reaction: N-acetyl-beta-D-galactosaminyl-(1,4)-beta-D-glucuronosyl-proteoglycan + UDP-alpha-D-glucuronate = beta-D-glucuronosyl-(1,3)-N-acetyl-beta-D-galactosaminyl-(1,4)-beta-D-glucuronosyl-proteoglycan + UDP.

Genes annotated directly (4):
- CHSY3 (chondroitin sulfate synthase 3): enables, IBA; IEA
- CHPF (chondroitin polymerizing factor): enables, IEA
- CHSY1 (chondroitin sulfate synthase 1): enables, IBA; IEA
- CHPF2 (chondroitin polymerizing factor 2): enables, IEA

Identifier: GO:0050510
Synonyms: N-acetylgalactosaminyl-proteoglycan 3-b-glucuronosyltransferase activity
Parent terms: is a glucuronosyltransferase activity
